Organism: Canis lupus familiaris
Source: Gene Ontology annotations
Aspect: molecular function
Evidence codes: IBA biological aspect of ancestor; IEA electronic annotation; ISS sequence or structural similarity

Genes annotated directly (6):
- LOC102154527: enables, IEA; IBA
- SPOCK2 (SPARC (osteonectin), cwcv and kazal like domains proteoglycan 2): enables, IBA
- SPOCK3 (SPARC (osteonectin), cwcv and kazal like domains proteoglycan 3): enables, IBA
- TIMP1: enables, IEA; IBA; ISS
- TIMP2: enables, IEA; IBA
- TIMP3: enables, IEA; IBA

Genes annotated directly: enables, IEA (4):
TIMP4, NGF, RECK, MIMS1

Genes annotated directly: enables, IBA; IEA (5):
BST2, FETUB, LXN, RARRES1, SPOCK1

GO term: metalloendopeptidase inhibitor activity
Binds to and stops, prevents or reduces the activity of metalloendopeptidases, enzymes that catalyze the hydrolysis of nonterminal peptide bonds in a polypeptide chain and contain a chelated metal ion at their active sites which is essential to their catalytic activity.
Identifier: GO:0008191
Parent terms: is a endopeptidase inhibitor activity
